# glyoxylate reductase activity

Organism: Xenopus laevis
Source: Gene Ontology annotations
Aspect: molecular function
Evidence codes: IEA electronic annotation

Catalysis of the reaction: glycolate + NAD(P)+ = glyoxylate + NAD(P)H.

Genes annotated directly (2):
- grhpr.2.L (glyoxylate reductase/hydroxypyruvate reductase, gene 2 L homeolog): enables, IEA
- grhpr.L (glyoxylate reductase/hydroxypyruvate reductase, gene 1 L homeolog): enables, IEA

Identifier: GO:0106345
Parent terms: is a oxidoreductase activity, acting on the CH-OH group of donors, NAD or NADP as acceptor
